Organism: Caenorhabditis elegans
Source: WormEnrichr library GO Biological Process AutoRIF Predicted zscore
Set type: genes predicted for the term from their co-expression with genes already linked to it

Genes (200):
F59A3.2, M116.5, slfl-4, gla-3, prg-1, nos-1, mre-11, coh-4, gly-14, zim-3, Y57A10A.4, wrn-1, ZK616.5, xpf-1, such-1, pgap-1, gldi-6, klp-19, C50B6.3, snpc-1.2, C50E3.5, cec-10, C55B7.11, ceh-92, spd-2,
chl-1, gon-4, hda-6, inx-22, T22D1.5, K11H3.4, wee-1.3, atx-3, polq-1, C17G10.1, R06C7.2, memi-2, mip-1, orc-1, xpc-1, clk-2, xnd-1, F52C6.3, him-3, syp-5, F54D5.9, nfx-1, F25G6.9, ani-3, C27F2.7,
fbxa-206, hop-1, pms-2, dna-2, plk-2, T26A5.2, C06A5.8, ints-11, bath-19, rev-3, ythc-2, zyg-9, rrf-3, C50F2.2, msh-5, M01F1.8, met-2, nmy-2, K12D12.5, tbc-2, oops-1, zipt-7.1, duo-1, F56C9.3, glp-1,
ztf-1, F01G4.4, sep-1, htp-3, rcor-1, nefr-1, athp-2, brf-1, F26G1.1, tbx-36, memi-1, btf-1, ints-4, pole-1, ima-2, supr-1, zyg-11, C16A11.3, fan-1, ZC317.7, C16C8.21, H04D03.2, Y37H2A.18, smc-6, cpg-4,
set-24, C14C11.2, snpc-4, bath-34, mut-7, rad-54.L, herd-1, C16C8.12, him-6, dom-3, coh-3, C28A5.1, rec-1, T13F2.6, fbxa-198, C09D4.4, gld-3, pid-5, K06B9.4, W06B4.1, wago-4, pold-1, bath-30, R07B7.2, him-1,
set-5, ani-2, ZK973.1, D1044.6, deps-1, rmh-1, smgl-2, C30G12.6, mip-2, T24D1.2, sun-1, K05C4.4, tcab-1, rtel-1, ints-2, C08F8.3, lotr-1, T12C9.7, rod-1, wago-1, W03C9.2, heri-1, F30F8.1, msh-6, pgl-2,
slfl-3, alg-5, kin-18, bath-12, mjl-1, bath-7, zif-1, cep-1, ego-1, swah-1, B0001.2, pash-1, W05F2.6, hrpk-2, puf-6, bath-2, Y57A10A.1, C16A11.4, fbxa-217, glh-2, Y66D12A.16, duo-3, gei-14, msh-2, eri-1,
Y43E12A.3, F33G12.3, wdr-5.3, R119.1, aap-1, dog-1, apc-1, nop-1, inx-14, hrde-1, hpo-40, hira-1, ztf-8, F55A11.4, scc-1, snpc-1.4, T07C4.3, F45F2.10, ntl-2.2, dgtr-1, H31G24.3, rpap-2, fbxa-197, exo-1, cpb-3

Set: primary sex determination, germ-line (GO:0007542)
